purine nucleoside metabolic process
Drosophila melanogaster, Gene Ontology annotations

The chemical reactions and pathways involving one of a family of organic molecules consisting of a purine base covalently bonded to a sugar ribose (a ribonucleoside) or deoxyribose (a deoxyribonucleoside).

Identifier: GO:0042278
Synonyms: purine nucleoside metabolism
Parent terms: is a nucleoside metabolic process; is a purine-containing compound metabolic process
Child terms with annotated genes: purine nucleoside catabolic process (10); purine nucleoside biosynthetic process (14); purine deoxyribonucleoside metabolic process (2); purine ribonucleoside metabolic process (31)
Aspect: biological process
Evidence codes: IBA biological aspect of ancestor; ISS sequence or structural similarity

Genes annotated directly (3):
- Targ1 (Terminal ADP-ribose protein glycohydrolase 1): involved in, ISS; IBA
- Targ2 (Terminal ADP-ribose protein glycohydrolase 2): involved in, ISS; IBA
- Targ3 (Terminal ADP-ribose protein glycohydrolase 3): involved in, ISS; IBA

Further genes annotated to more specific terms (31):
- Adk1 (Adenosine kinase 1)
- Adgf-D (Adenosine deaminase-related growth factor D)
- Adk2 (Adenosine kinase 2)
- CG11334 (uncharacterized protein)
- Adgf-A (Adenosine deaminase-related growth factor A)
- Adgf-A2 (Adenosine deaminase-related growth factor A2)
- Pgm2b (Phosphoglucomutase 2b)
- Mtap (Methylthioadenosine phosphorylase)
- CG31115 (uncharacterized protein)
- Adi1 (Acireductone dioxygenase 1)
- Ahcy (Adenosylhomocysteinase)
- CG18128 (uncharacterized protein)
- CG13474 (uncharacterized protein)
- Adk3 (Adenosine kinase 3)
- Enoph (Enolase-phosphatase)
- Bhmt (Betaine-homocysteine S-methyltransferase)
- Nt5b (5' nucleotidase B)
- Adgf-B (Adenosine deaminase-related growth factor B)
- Adgf-E (Adenosine deaminase-related growth factor E)
- cN-IIIB (cytosolic 5'-nucleotidase IIIB)
- Adgf-C (Adenosine deaminase-related growth factor C)
- CG11134 (uncharacterized protein)
- Ada (Adenosine deaminase)
- CG16758 (uncharacterized protein)
- Sam-S (S-adenosylmethionine Synthetase)
- AhcyL2 (Adenosylhomocysteinase like 2)
- Pgm2a (Phosphoglucomutase 2a)
- Sardh (Sarcosine dehydrogenase)
- AhcyL1 (Adenosylhomocysteinase like 1)
- Gnmt (Glycine N-methyltransferase)
- Dark (Death-associated APAF1-related killer)
